SH2D1A (Homo sapiens): relations recorded in MSigDB transcription factor motif sets

SH2D1A has its expression controlled by HOXA9; LEF1; MEF2A; MEIS1; NR3C1; ONECUT1; PAX6; PGR; ZEB1.